POMT1 (Homo sapiens): relations recorded in curated interaction databases

POMT1 interacts with A4GNT (BioGRID) [PMID 26186194]; APEX1 (BioGRID) [PMID 28986522]; APOC3 (BioGRID) [PMID 33961781]; ATP1B3 (BioGRID) [PMID 26186194]; ATP1B4 (BioGRID) [PMID 26186194]; B4GAT1 (IntAct/BioGRID) [PMID 28514442, 33961781]; BTNL8 (BioGRID) [PMID 26186194]; CANX (BioGRID) [PMID 35271311]; CD1E (IntAct/BioGRID) [PMID 28514442, 33961781]; CD244 (IntAct/BioGRID) [PMID 26186194, 28514442, 33961781]; CHRNA4 (BioGRID) [PMID 33961781]; CHRNB2 (BioGRID) [PMID 33961781]; CLEC12B (BioGRID) [PMID 33961781]; FBXO2 (BioGRID) [PMID 33961781]; GABRA3 (IntAct/BioGRID) [PMID 28514442, 33961781]; GABRE (BioGRID) [PMID 26186194]; GGT7 (IntAct/BioGRID) [PMID 28514442, 33961781]; HFE (BioGRID) [PMID 33961781]; HNRNPH1 (BioGRID) [PMID 26760575]; HNRNPL (BioGRID) [PMID 28611215]; HPN (BioGRID) [PMID 33961781]; HTR3A (IntAct/BioGRID) [PMID 28514442, 33961781]; HTR3C (IntAct/BioGRID) [PMID 26186194, 28514442, 33961781]; IL9R (BioGRID) [PMID 26186194]; KCNK16 (BioGRID) [PMID 26186194].
POMT1 interacts with MEOX2 (BioGRID) [PMID 32296183]; MPPE1 (IntAct/BioGRID) [PMID 28514442, 33961781]; NCEH1 (IntAct/BioGRID) [PMID 28514442, 33961781]; NRG1 (IntAct/BioGRID) [PMID 26186194, 28514442, 33961781]; NRROS (IntAct/BioGRID) [PMID 28514442, 33961781]; NSDHL (BioGRID) [PMID 35271311]; PCDHA4 (IntAct/BioGRID) [PMID 28514442, 33961781]; PCDHA8 (BioGRID) [PMID 33961781]; PCDHB6 (BioGRID) [PMID 33961781]; PCDHB7 (IntAct/BioGRID) [PMID 28514442, 33961781]; PCDHGB4 (IntAct/BioGRID) [PMID 28514442]; PLEKHA4 (BioGRID) [PMID 31091453]; POMK (BioGRID) [PMID 26186194]; POMT2 (IntAct/HPRD) [PMID 14699049, 16698797]; RFTN2 (IntAct/BioGRID) [PMID 28514442, 33961781]; SCNN1D (IntAct/BioGRID) [PMID 28514442]; SLC3A2 (BioGRID) [PMID 33961781]; ST14 (BioGRID) [PMID 33961781]; SYNE4 (BioGRID) [PMID 26186194]; TCTN2 (IntAct/BioGRID) [PMID 28514442, 33961781]; TGOLN2 (BioGRID) [PMID 35696571]; TMEM92 (IntAct/BioGRID) [PMID 26186194, 28514442, 33961781]; TMPRSS12 (IntAct/BioGRID) [PMID 28514442, 33961781]; TP53BP1 (IntAct) [PMID 29656893]; TTYH1 (BioGRID) [PMID 33961781].
POMT1 interacts with UPK1A (IntAct/BioGRID) [PMID 28514442]; VNN2 (IntAct/BioGRID) [PMID 28514442]; VWCE (IntAct/BioGRID) [PMID 28514442, 33961781]; ZACN (IntAct/BioGRID) [PMID 26186194, 28514442]; ZDHHC12 (BioGRID) [PMID 33961781].
POMT1 is in a complex with POMT2 (IntAct) [PMID 14681455, 16698797].